Hypopharyngeal cancer
Homo sapiens, Enrichr library Rare Diseases AutoRIF Gene Lists

Set type: genes associated with a disease
Resource: https://amp.pharm.mssm.edu/geneshot/

Genes (144):
- ABCB1 (ATP binding cassette subfamily B member 1)
- ABCG2 (ATP binding cassette subfamily G member 2 (JR blood group))
- ABO (ABO, alpha 1-3-N-acetylgalactosaminyltransferase and alpha 1-3-galactosyltransferase)
- ADAM10 (ADAM metallopeptidase domain 10)
- ADH1B (alcohol dehydrogenase 1B (class I), beta polypeptide)
- ADM (adrenomedullin)
- AGA (aspartylglucosaminidase)
- ALDH2 (aldehyde dehydrogenase 2 family member)
- ANG (angiogenin)
- APC (APC regulator of Wnt signaling pathway)
- ARC (activity regulated cytoskeleton associated protein)
- BAD (BCL2 associated agonist of cell death)
- BAX (BCL2 associated X, apoptosis regulator)
- BCL2 (BCL2 apoptosis regulator)
- BID (BH3 interacting domain death agonist)
- BIRC5 (baculoviral IAP repeat containing 5)
- BIRC7 (baculoviral IAP repeat containing 7)
- C3 (complement C3)
- CA2 (carbonic anhydrase 2)
- CASP3 (caspase 3)
- CASP7 (caspase 7)
- CASP8 (caspase 8)
- CAST (calpastatin)
- CCK (cholecystokinin)
- CCNB1 (cyclin B1)
- CCND1 (cyclin D1)
- CD34 (CD34 molecule)
- CD4 (CD4 molecule)
- CD44 (CD44 molecule (IN blood group))
- CD68 (CD68 molecule)
- CDH1 (cadherin 1)
- CDK6 (cyclin dependent kinase 6)
- CDKN1A (cyclin dependent kinase inhibitor 1A)
- CDKN1B (cyclin dependent kinase inhibitor 1B)
- CDKN2A (cyclin dependent kinase inhibitor 2A)
- CEACAM5 (CEA cell adhesion molecule 5)
- CFB (complement factor B)
- COIL (coilin)
- CRP (C-reactive protein)
- CTNNB1 (catenin beta 1)
- CXCL12 (C-X-C motif chemokine ligand 12)
- CXCR4 (C-X-C motif chemokine receptor 4)
- CYP1A1 (cytochrome P450 family 1 subfamily A member 1)
- EGF (epidermal growth factor)
- EGFR (epidermal growth factor receptor)
- EIF4E (eukaryotic translation initiation factor 4E)
- EMD (emerin)
- EPCAM (epithelial cell adhesion molecule)
- ERBB2 (erb-b2 receptor tyrosine kinase 2)
- ERBB3 (erb-b2 receptor tyrosine kinase 3)
- ERCC1 (ERCC excision repair 1, endonuclease non-catalytic subunit)
- ESD (esterase D)
- FGF3 (fibroblast growth factor 3)
- FGF4 (fibroblast growth factor 4)
- FHIT (fragile histidine triad diadenosine triphosphatase)
- FOS (Fos proto-oncogene, AP-1 transcription factor subunit)
- FOXP3 (forkhead box P3)
- GALE (UDP-galactose-4-epimerase)
- GAN (gigaxonin)
- GP5 (glycoprotein V platelet)
- GP6 (glycoprotein VI platelet)
- GSTM1 (glutathione S-transferase mu 1)
- GSTP1 (glutathione S-transferase pi 1)
- HGD (homogentisate 1,2-dioxygenase)
- HGF (hepatocyte growth factor)
- HIF1A (hypoxia inducible factor 1 subunit alpha)
- HLA-A (major histocompatibility complex, class I, A)
- HLA-B (major histocompatibility complex, class I, B)
- HLTF (helicase like transcription factor)
- HP (haptoglobin)
- HRAS (HRas proto-oncogene, GTPase)
- ICAM1 (intercellular adhesion molecule 1)
- IGF1 (insulin like growth factor 1)
- IL10 (interleukin 10)
- ITGAV (integrin subunit alpha V)
- KIT (KIT proto-oncogene, receptor tyrosine kinase)
- KRT5 (keratin 5)
- KY (kyphoscoliosis peptidase)
- LGALS1 (galectin 1)
- LGALS3 (galectin 3)
- LGALS7 (galectin 7)
- LTF (lactotransferrin)
- MARCO (macrophage receptor with collagenous structure)
- MARS1 (methionyl-tRNA synthetase 1)
- MCM7 (minichromosome maintenance complex component 7)
- MDM2 (MDM2 proto-oncogene)
- MIF (macrophage migration inhibitory factor)
- MKI67 (marker of proliferation Ki-67)
- MMP2 (matrix metallopeptidase 2)
- MMP9 (matrix metallopeptidase 9)
- MOK (MOK protein kinase)
- MSN (moesin)
- MTDH (metadherin)
- MTOR (mechanistic target of rapamycin kinase)
- MVD (mevalonate diphosphate decarboxylase)
- MYC (MYC proto-oncogene, bHLH transcription factor)
- NANOG (Nanog homeobox)
- NAT2 (N-acetyltransferase 2)
- NEFH (neurofilament heavy chain)
- NGFR (nerve growth factor receptor)
- NIN (ninein)
- NME1 (NME/NM23 nucleoside diphosphate kinase 1)
- NMS (neuromedin S)
- NODAL (nodal growth differentiation factor)
- NOS2 (nitric oxide synthase 2)
- NOTCH1 (notch receptor 1)
- OSCAR (osteoclast associated Ig-like receptor)
- PAM (peptidylglycine alpha-amidating monooxygenase)
- PCNA (proliferating cell nuclear antigen)
- PDPN (podoplanin)
- PGR (progesterone receptor)
- PIK3CA (phosphatidylinositol-4,5-bisphosphate 3-kinase catalytic subunit alpha)
- PLN (phospholamban)
- POLE (DNA polymerase epsilon, catalytic subunit)
- POR (cytochrome p450 oxidoreductase)
- PTGS2 (prostaglandin-endoperoxide synthase 2)
- PTH (parathyroid hormone)
- PTS (6-pyruvoyltetrahydropterin synthase)
- REL (REL proto-oncogene, NF-kB subunit)
- RELA (RELA proto-oncogene, NF-kB subunit)
- REN (renin)
- RET (ret proto-oncogene)
- RHO (rhodopsin)
- SLC2A1 (solute carrier family 2 member 1)
- SLN (sarcolipin)
- SOX2 (SRY-box transcription factor 2)
- SQSTM1 (sequestosome 1)
- SRC (SRC proto-oncogene, non-receptor tyrosine kinase)
- STAR (steroidogenic acute regulatory protein)
- STAT3 (signal transducer and activator of transcription 3)
- STIM1 (stromal interaction molecule 1)
- STK33 (serine/threonine kinase 33)
- TGFB1 (transforming growth factor beta 1)
- TNF (tumor necrosis factor)
- TNN (tenascin N)
- TOP2A (DNA topoisomerase II alpha)
- TP53 (tumor protein p53)
- TP63 (tumor protein p63)
- TWIST1 (twist family bHLH transcription factor 1)
- UBE2Q2 (ubiquitin conjugating enzyme E2 Q2)
- VEGFA (vascular endothelial growth factor A)
- VEGFC (vascular endothelial growth factor C)
- VIP (vasoactive intestinal peptide)
- WNT5A (Wnt family member 5A)
